GO term: 3-oxoacyl-[acyl-carrier-protein] reductase (NADPH) activity
Species: Xenopus laevis
Database: Gene Ontology annotations
Description: Catalysis of the reaction: (3R)-3-hydroxyacyl-[acyl-carrier protein] + NADP+ = 3-oxoacyl-[acyl-carrier protein] + NADPH + H+.
Identifier: GO:0004316
Synonyms: 3-oxoacyl-[acyl-carrier protein] reductase activity; 3-oxoacyl-ACP reductase activity
Parent terms: is a oxidoreductase activity, acting on the CH-OH group of donors, NAD or NADP as acceptor
Aspect: molecular function
Evidence codes: IEA electronic annotation

Genes annotated directly (1):
- fasn.L (fatty acid synthase L homeolog): enables, IEA
